negative regulation of type I interferon-mediated signaling pathway
Bos taurus, Gene Ontology annotations

Any process that decreases the rate, frequency or extent of a type I interferon-mediated signaling pathway.

Identifier: GO:0060339
Synonyms: negative regulation of type I interferon-mediated signalling pathway
Parent terms: is a negative regulation of cytokine-mediated signaling pathway; is a negative regulation of innate immune response; is a regulation of type I interferon-mediated signaling pathway
Regulates: negatively regulates type I interferon-mediated signaling pathway
Aspect: biological process
Evidence codes: IBA biological aspect of ancestor; IEA electronic annotation; ISS sequence or structural similarity

Genes annotated directly (3):
- NLRC5 (NLR family CARD domain containing 5): involved in, IBA; IEA
- SAMHD1 (SAM and HD domain containing deoxynucleoside triphosphate triphosphohydrolase 1): involved in, ISS; IEA
- YTHDF2 (YTH N6-methyladenosine RNA binding protein F2): involved in, ISS; IEA

Genes annotated directly: involved in, IEA (9):
DCST1, CNOT7, ISG15, PTPN2, MUL1, METTL3, MMP12, CACTIN, STAT2
